dolichol-phosphate-mannose synthase complex
Arabidopsis thaliana, Gene Ontology annotations

A protein complex that possesses dolichyl-phosphate beta-D-mannosyltransferase activity; contains a catalytic subunit, a regulatory subunit, and a third subunit that stabilizes the complex. In human and several other metazoa, the subunits are named DPM1, DPM2 and DPM3, respectively.

Identifier: GO:0033185
Synonyms: dolichyl-phosphate beta-D-mannosyltransferase complex; DPM synthase complex
Parent terms: is a mannosyltransferase complex
Aspect: cellular component
Evidence codes: IBA biological aspect of ancestor; IPI physical interaction

Genes annotated directly (3):
- DPMS1 (Nucleotide-diphospho-sugar transferases superfamily protein): part of, IPI with DPMS3, DPMS2 PMID:21558543
- DPMS2 (dolichol phosphate-mannose biosynthesis regulatory protein-like protein): part of, IPI with DPMS1, DPMS3 PMID:21558543; IBA
- DPMS3 (dolichol-phosphate mannosyltransferase-like protein): part of, IPI with DPMS1, DPMS2 PMID:21558543; IBA
